Gene-disease associations from all sources, text mining included, DisGeNET
Organism: Homo sapiens

Beta-Aminoisobutyric Acid, Urinary Excretion of: AGXT2, TNF, CCL2, NRK
Beta-Catenin-Activated Hepatocellular Adenoma: GLUL
Beta-EEG: RAI1
Beta-Hydroxyisobutyryl CoA Deacylase Deficiency: HIBCH, ECHS1
Beta-Ureidopropionase Deficiency: UPB1, LINC01672
Beta-sarcoglycanopathy: SGCB
Biallelic RPE65 mutation associated retinal dystrophy: RPE65
Bicarbonate-wasting renal tubular acidosis: SLC4A4
Bicarbonaturia: ALDOB, OCRL
Biceps aplasia: LMX1B
Biconcave flattened vertebrae: COL1A1, COL1A2
Biconvex vertebral bodies: RMRP, TRIP11, RNU4ATAC
Bicoronal craniosynostosis: FGFR3
Bicuspid pulmonary valve: B3GLCT
Bidirectional tachycardia: RYR2, KCNJ2
Bidirectional ventricular ectopy: KCNJ2
Bifid Nose With Or Without Anorectal And Renal Anomalies: FREM1
Bifid Nose, Autosomal Dominant: FREM1
Bifid Nose, Autosomal Recessive: FREM1
Bifid distal phalanx of the thumb: PAH, CANT1, KIF7
Bifid distal phalanx of toe: DVL1, DVL3, ROR2, WNT5A
Bifid femur: SEMA3E, CHD7, BHLHA9, RNU4ATAC
Bifid thoracic vertebrae: RPS19
Bifid ureter: PBX1, FIBP, PORCN, COL18A1
Bifunctional peroxisomal enzyme deficiency: HSD17B4, EHHADH
Bilateral Carcinoma: PALB2, CFTR
Bilateral Headache: CSF3, GNRH1, IFNA2, IL6, OXT
Bilateral Malignant Neoplasm: PALB2
Bilateral Multicystic Dysplastic Kidneys: HNF1B
Bilateral Nasal Obstruction: NPY
Bilateral arterial duct: ZEB2
Bilateral basal ganglia lesions: RFT1, DNAJC19
Bilateral breast hypoplasia: FSHB, TP63, NIN
Bilateral camptodactyly: CHRNG, H3-3A
Bilateral carpal tunnel syndrome: TTR
Bilateral cerebral palsy: MARCKS, TYMS, PYCARD, RIN2
Bilateral choanal atresia: TXNL4A, POLR1A, CHD7
Bilateral choanal atresia/stenosis: DCHS1, TXNL4A, FAT4
Bilateral clinodactyly: NIPBL
Bilateral congenital dislocation of hip: COL1A1, SHROOM4
